Disease: hereditary disorder of connective tissue
Species: Homo sapiens
Database: GenCC gene-disease validity submissions
Identifier: MONDO:0023603

Genes (1):
- PMEPA1 (prostate transmembrane protein, androgen induced 1): strong (autosomal dominant, PanelApp Australia) PMID:36928819
